# transcription elongation from rna polymerase ii promoter

Organism: Homo sapiens
Source: Harmonizome dataset GO Biological Process Annotations 2015
Set type: biological process

The extension of an RNA molecule after transcription initiation and promoter clearance at an RNA polymerase II promoter by the addition of ribonucleotides catalyzed by RNA polymerase II. (Gene Ontology, GO_0006368)

Genes (70):
SSRP1, CDK7, NCBP1, POLR2H, POLR2L, SETD2, SUPT4H1, TAF1L, ELP1, POLR2A, POLR2K, TAF9B, TAF4B, NELFE, NELFB, POLR2C, TAF2, POLR2I, GTF2A1, TAF4, ELL3, CDK9, POLR2G, ERCC3, POLR2E,
ERCC2, CCNT1, CTDP1, CCNT2, ELP3, POLR2J, TAF9, ADRM1, POLR2D, ELOA, POLR2F, TAF11, GTF2H3, TCEA1, MNAT1, TAF1, GTF2B, ELOC, GTF2A2, CCNH, TAF12, ELOB, SUPT16H, GTF2H1, NELFA,
GTF2E2, NELFCD, POLR2B, TAF5, TAF3, ELL2, GTF2E1, SUPT5H, GTF2F2, TBP, ELL, TAF6, TAF13, ENY2, ELP4, NCBP2, GTF2H4, TAF10, ELP2, GTF2F1

Link: http://amigo.geneontology.org/amigo/term/GO:0006368
